Organism: Homo sapiens
Source: Harmonizome dataset TargetScan Predicted Nonconserved microRNA Targets
Set type: microRNA
Association: target gene-microRNA associations predicted using nonconserved miRNA seed sequences
Measurement: association by computational motif search

Genes (279):
MSRB3, SDHD, RNF144B, RSU1, ERVMER34-1, FHL1, OR4A5, PARP3, MTCP1, SFR1, PREP, CDC73, APOOL, C9orf43, ZNF280D, INTS14, RBM5, TRIM38, IL16, AVEN, HTR5A, TOPORS, TGFBR1, KLHL20, COL25A1,
CDCP1, WNT8B, SH3TC2, AFF2, POGLUT1, CLEC2A, ANXA13, GRIN2A, KCNK10, SNRNP48, DBNDD1, EED, NTNG1, ZNF385C, EPX, BRI3, TAFA4, SYTL4, CPS1, GSDMA, NTN4, PPT1, BTD, FAM149B1, HNRNPA3,
ZCRB1, PDRG1, CALML4, TGFB3, KCTD10, SLC46A3, STYXL2, SLC46A1, NEK6, IL17A, SFXN1, PSMA8, GPX5, WDFY4, L3HYPDH, SPPL3, GDAP1, CHRNA3, MMP19, ZNF547, ATXN7, PSME3IP1, SAYSD1, SMAP1, TBC1D30,
CAVIN4, PTGER3, TMEM97, CCDC34, FAM120AOS, MIER1, IPMK, EIF2S2, PGM2, SEPTIN3, BID, CPT1A, GRB14, BRPF3, CLEC1B, TLR10, ASCL2, ZNF678, E2F6, SCRN3, HARS2, PRDM1, STK24, TRAIP, RAG2,
BCL7B, RP2, IGF2R, CACNA2D4, PLA2G12A, JADE1, STIM2, HEXA, TSPYL5, AFDN, ABITRAM, AQP4, CDX1, ALKBH1, VOPP1, ZC3HC1, AURKA, APAF1, FSHB, SRPK1, CNGB3, KIF2A, PLXNA2, STC1, FMNL2,
ATAT1, RAB8B, MTERF1, HSPH1, SPEF2, ACOT13, PRKACA, ADAP2, AMPD3, ERO1B, WWC1, LRFN4, RPGR, ASCC3, ADGRG2, AKAP6, TIAM1, KBTBD13, TXLNB, CLCN4, PLEKHA6, CHST14, SNTN, HCFC2, POTEC,
PROSER2, RPP25L, CYP19A1, KLF2, CYYR1, RFFL, ACTC1, CCNDBP1, MVB12B, TSNAX, ADAR, CORO2A, GBP5, GJA1, CDCA7L, GUF1, COX20, PRPF39, RBM43, YES1, WWP1, IVNS1ABP, CA13, DDX60L, HDIP1,
MTCL3, FAM163A, CHST7, CALCOCO2, CA5B, GOLGA6L6, HCLS1, TASL, XKR5, CXCL6, IL12A, MYNN, KIAA0408, PITRM1, TDRD6, HFM1, GOLGA6L1, KCTD11, SUPT7L, ADGRF5, ACLY, HBS1L, HYLS1, GPM6A, MAP3K12,
TMEM177, ZNF639, PHLDB2, SLC22A10, NUBP1, FAM131A, TRIB1, MKI67, UBR5, SERBP1, SUN1, GAL3ST3, EGLN3, IQCH, PCDHAC1, SOX6, SP140, MRPL3, CAMK1G, PIK3AP1, MARS2, POLK, USP25, POLR1F, EPOR,
SIM1, TRNAU1AP, SCARF1, VSIG10L, ATP8B2, THUMPD3, TCF7L2, CRISP2, TCHP, CXXC4, HEATR1, GLRA2, OVCA2, ZBTB21, CCDC141, RGS16, BRWD3, SH3BGRL, ITPR2, ZDHHC20, CEP128, LRP8, ZNF518B, ORMDL3, CFLAR,
SNX15, MMP13, CREB1, MRPS17, SKA2, PERP, DPH1, SLC4A9, ING4, MARF1, ZFAT, WDR33, ATP10B, RDH10, MRPL18, DHODH, KCNH2, BEST3, ASPH, SP100, FPR3, TRAM1, ABCA9, ZNRF2, AKAP19,
DNASE2, ANO6, SCARB2, RIC1

Set: hsa-miR-938
microRNA 938. microRNAs (miRNAs) are short (20-24 nt) non-coding RNAs that are involved in post-transcriptional regulation of gene expression in multicellular organisms by affecting both the stability and translation of mRNAs. miRNAs are transcribed by RNA polymerase II as part of capped and polyadenylated primary transcripts (pri-miRNAs) that can be either protein-coding or non-coding. The primary transcript is cleaved by the Drosha ribonuclease III enzyme to produce an approximately 70-nt stem-loop precursor miRNA (pre-miRNA), which is further cleaved by the cytoplasmic Dicer ribonuclease to generate the mature miRNA and antisense miRNA star (miRNA*) products. The mature miRNA is incorporated into a RNA-induced silencing complex (RISC), which recognizes target mRNAs through imperfect base pairing with the miRNA and most commonly results in translational inhibition or destabilization of the target mRNA. The RefSeq represents the predicted microRNA stem-loop. [provided by RefSeq, Sep 2009] (NCBI Entrez Gene Database, 100126327)
Link: http://www.targetscan.org/cgi-bin/targetscan/vert_70/targetscan.cgi?mirg=hsa-miR-938
